Organism: Rattus norvegicus
Source: Rat Genome Database Pathway Ontology annotations
Evidence codes: IDA direct assay; IEA electronic annotation; ISO sequence orthology

Genes annotated directly (5):
- Tdo2 (tryptophan 2,3-dioxygenase): IDA PMID:3400092; IDA PMID:7236232; IEA from KEGG; 1 more
- Kmo (kynurenine 3-monooxygenase): IDA PMID:3400092; IDA PMID:6466295; IEA from KEGG; 1 more
- Kynu (kynureninase): IDA PMID:3400092; IDA PMID:6466295; IDA PMID:7236232; 2 more
- Aadat (aminoadipate aminotransferase): IDA PMID:3400092; IDA PMID:6466295; IEA from KEGG; 1 more
- Ido1 (indoleamine 2,3-dioxygenase 1): IDA PMID:3400092; IEA from KEGG; ISO from SMPDB

Genes annotated directly: IEA from KEGG (26):
- Acat2 (acetyl-CoA acetyltransferase 2)
- Aoc1 (amine oxidase, copper containing 1)
- Ehhadh (enoyl-CoA hydratase and 3-hydroxyacyl CoA dehydrogenase)
- Acat1 (acetyl-CoA acetyltransferase 1)
- Kyat1 (kynurenine aminotransferase 1)
- Aldh3a2 (aldehyde dehydrogenase 3 family, member A2)
- Cyp1b1 (cytochrome P450, family 1, subfamily b, polypeptide 1)
- Hadha (hydroxyacyl-CoA dehydrogenase trifunctional multienzyme complex subunit alpha)
- Hadh (hydroxyacyl-CoA dehydrogenase)
- Tph2 (tryptophan hydroxylase 2)
- Aldh7a1 (aldehyde dehydrogenase 7 family, member A1)
- Aldh9a1 (aldehyde dehydrogenase 9 family, member A1)
- Cyp1a2 (cytochrome P450, family 1, subfamily a, polypeptide 2)
- Lao1 (L-amino acid oxidase 1)
- Aldh1a1 (aldehyde dehydrogenase 1 family, member A1)
- Gcdh (glutaryl-CoA dehydrogenase)
- Aldh1a7 (aldehyde dehydrogenase family 1, subfamily A7)
- Ogdh (oxoglutarate dehydrogenase)
- Ido2 (indoleamine 2,3-dioxygenase 2)
- Kyat3 (kynurenine aminotransferase 3)
- Maoa (monoamine oxidase A)
- Ogdhl (oxoglutarate dehydrogenase L)
- Echs1 (enoyl-CoA hydratase, short chain 1)
- Maob (monoamine oxidase B)
- Aldh1b1 (aldehyde dehydrogenase 1 family, member B1)
- Aox2 (aldehyde oxidase 2)

Genes annotated directly: IEA from KEGG; ISO from SMPDB (14):
- Aanat (aralkylamine N-acetyltransferase)
- Acmsd (aminocarboxymuconate semialdehyde decarboxylase)
- Afmid (arylformamidase)
- Aldh2 (aldehyde dehydrogenase 2 family member)
- Aox1 (aldehyde oxidase 1)
- Asmt (acetylserotonin O-methyltransferase)
- Cat (catalase)
- Cyp1a1 (cytochrome P450, family 1, subfamily a, polypeptide 1)
- Ddc (dopa decarboxylase)
- Haao (3-hydroxyanthranilate 3,4-dioxygenase)
- Inmt (indolethylamine N-methyltransferase)
- Tph1 (tryptophan hydroxylase 1)
- Wars1 (tryptophanyl-tRNA synthetase 1)
- Wars2 (tryptophanyl tRNA synthetase 2 (mitochondrial))

Further genes annotated to more specific terms (1):
- Got2 (glutamic-oxaloacetic transaminase 2)

Pathway: tryptophan metabolic pathway
Those metabolic reactions that are involved in the synthesis, utilization and/or degradation of tryptophan - a dietary essential amino acid and precursor for several important compounds. Along with phenylalanine and tyrosine, it is one of the three aromatic amino acids.
Identifier: PW:0000054
Parent terms: is a hydrophobic amino acid metabolic pathway; is a amino acid metabolic pathway (KEGG)
Child terms with annotated genes: tryptophan degradation pathway (12)
